# AGCGGAG

Organism: Homo sapiens
Source: miEAA, miRBase Seed family mature

microRNAs (1):
- hsa-miR-7846-3p
